Organism: Homo sapiens
Source: Gene Ontology annotations
Aspect: molecular function
Evidence codes: IBA biological aspect of ancestor; IDA direct assay; IEA electronic annotation

Genes annotated directly (4):
- SLC18A1 (solute carrier family 18 member A1): enables, IDA PMID:16326835; IDA PMID:23337945; IDA PMID:8643547; IBA; 1 more
- SLC18A2 (solute carrier family 18 member A2): enables, IDA PMID:23363473; IDA PMID:8643547; IDA PMID:8860238; IBA
- SLC18A3 (solute carrier family 18 member A3): enables, IDA PMID:25355561; IBA
- SLC18B1 (solute carrier family 18 member B1): enables, IDA PMID:25355561; IBA

GO term: monoamine:proton antiporter activity
Enables the transfer of a solute or solutes from one side of a membrane to the other according to the reaction: H+(out) + monoamine(in) = H+(in) + monoamine(out).
Identifier: GO:0015311
Synonyms: monoamine:hydrogen antiporter activity
Parent terms: is a monoamine transmembrane transporter activity; is a proton transmembrane transporter activity; is a antiporter activity
